Set: Asperger syndrome
Species: Homo sapiens
Database: Enrichr library Jensen DISEASES
Set type: genes associated with a disease
Resource: http://diseases.jensenlab.org/

Genes (35):
- ZNHIT2 (zinc finger HIT-type containing 2)
- OXTR (oxytocin receptor)
- IMMP2L (inner mitochondrial membrane peptidase subunit 2)
- ARNT2 (aryl hydrocarbon receptor nuclear translocator 2)
- SLC52A1 (solute carrier family 52 member 1)
- TSNAX (translin associated factor X)
- CAMTA2 (calmodulin binding transcription activator 2)
- CARS2 (cysteinyl-tRNA synthetase 2, mitochondrial)
- ARHGAP24 (Rho GTPase activating protein 24)
- TMEM185A (transmembrane protein 185A)
- DISC1 (DISC1 scaffold protein)
- ST7 (suppression of tumorigenicity 7)
- DISC2 (disrupted in schizophrenia 2)
- OXT (oxytocin/neurophysin I prepropeptide)
- RGPD4 (RANBP2 like and GRIP domain containing 4)
- AVPR1B (arginine vasopressin receptor 1B)
- RNF167 (ring finger protein 167)
- MAGEA11 (MAGE family member A11)
- FETUB (fetuin B)
- ZNF232 (zinc finger protein 232)
- SLC25A11 (solute carrier family 25 member 11)
- ARMC3 (armadillo repeat containing 3)
- RBM14-RBM4 (RBM14-RBM4 readthrough)
- KIF1C (kinesin family member 1C)
- GLCE (glucuronic acid epimerase)
- NLGN3 (neuroligin 3)
- RBM4 (RNA binding motif protein 4)
- SLC25A12 (solute carrier family 25 member 12)
- ERC2 (ELKS/RAB6-interacting/CAST family member 2)
- SHANK3 (SH3 and multiple ankyrin repeat domains 3)
- NLGN4X (neuroligin 4 X-linked)
- NRXN1 (neurexin 1)
- RGPD5 (RANBP2 like and GRIP domain containing 5)
- NLGN4Y (neuroligin 4 Y-linked)
- GABRB3 (gamma-aminobutyric acid type A receptor subunit beta3)
